GO term: tRNA wobble base cytosine methylation
Species: Saccharomyces cerevisiae S288C
Database: Gene Ontology annotations
Description: The process in which the base of cytosine at position 34 in the anticodon of a tRNA is post-transcriptionally methylated at the C5 position.
Identifier: GO:0002127
Synonyms: wobble position m5C biosynthesis
Parent terms: is a tRNA wobble cytosine modification; is a tRNA C5-cytosine methylation
Aspect: biological process
Evidence codes: IBA biological aspect of ancestor; IMP mutant phenotype

Genes annotated directly (1):
- NCL1 (tRNA (cytosine-C5-)-methyltransferase): involved in, IMP (part of cellular response to hydrogen peroxide) PMID:22760636; IBA
